EN1 (engrailed homeobox 1)
Homo sapiens, ChEA3 tissue library, innate immunity

Content: genes co-expressed with the factor in samples of this tissue

Co-expressed genes (300):
RUNX1T1, ZIC1, SIX2, POU3F3, NUDT11, RCOR2, NSG2, RGMB, IRX2, VANGL2, NREP, RBFOX1, FGF11, POU3F2, TUBB2B, FAM171A1, NDRG4, SOX11, EBF2, ZIC2, EBF3, SCHIP1, TCAF1, CRMP1, FEZ1,
CDH2, TMEM35A, DIRAS3, SNAP91, MAP6, NMNAT2, PPFIA2, FNBP1L, NPAS3, NTM, NOVA1, RBFOX2, POU4F1, KIAA0408, HSDL1, SOBP, NCAN, SEMA6A, MORN4, GNG2, MN1, PFN2, KCNQ2, KIF21A, HTATSF1,
ELAVL4, DCLK2, CALB2, CTNND2, RFX4, LRATD1, LMTK3, MEX3A, TMEM132C, MAP9, ENO2, DDAH1, DPYSL5, SLC35F1, DCX, ST8SIA2, PTPRD, ABI2, PRR36, GPM6B, FIBIN, TFAP2B, SERTAD4, AUTS2, CHL1,
PAX3, POU3F4, CASK, REEP1, PHF21B, NAPB, GNAO1, ADCYAP1, NYAP1, KIF3A, STMN2, DIRAS1, APLP1, GOLGA2P10, NEUROD6, NAP1L3, MAPK10, RAB6B, SCD5, ZNF536, HMGN1, EFNB3, CD24, RCN2, ADGRB3,
ARHGEF25, SOX9, PCP4L1, B3GALNT1, CCDC184, NHLH2, ELAVL2, TUB, PJA1, DPYSL3, ZIC4, KIAA1549L, GPM6A, DPYSL4, ARHGAP21, RP11-382A20.3, CACNA2D1, KIF26B, MAGEF1, MAGI1, SV2A, KLHDC8A, PAK3, PGAP4, RGS8,
GRIA1, PKIA, IRX1, GRIA4, SOX1, ROBO2, TRAM1L1, DPP10, LMX1B, SLC17A6, NOL4, DACH1, PPP2R2B, RAB3C, CASTOR3P, NOVA2, PNMA2, PAM, SALL2, KIF5A, PIP4K2B, SBK1, DLG2, CPLX2, WNT3,
JPH4, DZIP1, SYT13, MAP2, NFIA, GPR161, CACHD1, NADK2, SLAIN1, PTN, WNT7A, ATP1A3, USP22, ST8SIA1, GRIA3, SCN3B, NRXN1, AGAP1, PDZRN3, CXADR, ARFGEF3, CLIP3, CDK5R1, MCF2L, NLGN3,
SYT11, TRIB2, MAGED4B, ANK2, ARK2C, TUBB4A, TMEM178B, TRIM67, MTURN, SOX4, DLG3, SHC3, MYT1L, PPP1R3C, CBX1, LRRN1, MDGA1, IGDCC4, KIF5C, SEPTIN3, GRIA2, BNIP3, CBY1, TMTC4, ROBO1,
KIF3C, TCEAL2, MPP2, NDFIP1, MYH10, CACNG4, STOX2, ADCY1, GPC2, KLC1, ATCAY, PURG, PSD2, PDZD4, NEO1, B4GAT1, IL17RD, DBN1, TTC3, CASD1, CTNNA2, NR2F2, ID4, KIAA1549, SYT4,
GRIK5, UBE2QL1, NUDT10, RP3-403A15.5, TMEFF1, DAB2IP, CADPS, INA, NFIB, PNMA8A, TAGLN3, JAM2, CRB2, CNN3, BRSK2, GYG2, NRXN2, SORBS1, CBLN1, PGAP1, RCN1, DCLK1, SGCB, ASXL3, ZIC3,
RAB3A, PAK5, GPRASP1, BEX1, HEY1, NLGN4X, FABP7, SMARCA1, CNTN1, CPE, DNER, DAB1, SULT4A1, ZNF853, KAZN, BCL11B, NCAM2, NXPH4, ZNF423, GDPD2, PEG3, WNK3, LRRC7, DISP3, LDB2,
MAPT, STMN4, CFDP1, LYPD1, MLLT11, MAGI3, NAP1L2, MSL1, SYT1, PODXL2, LSM14A, CRISPLD1, MYEF2, PPFIA4, TMEFF2, FRRS1L, ADGRB2, MBOAT2, NAP1L1, FHOD3, STMN3, TRIM9, TRIM2, ZNF532, TMEM14A
